Gene group: Solute carrier family 69 (SLC69)
Species: Homo sapiens
Database: HGNC gene groups
Identifier: HGNC group 2277
Parent terms: subgroup of Solute carrier families (SLC)

Members (1):
- STRA6 (signaling receptor and transporter of retinol STRA6)
